GO term: membrane coat
Species: Mus musculus
Database: Gene Ontology annotations
Description: Any of several different proteinaceous coats that can associate with membranes. Membrane coats include those formed by clathrin plus an adaptor complex, the COPI and COPII complexes, and possibly others. They are found associated with membranes on many vesicles as well as other membrane features such as pits and perhaps tubules.
Identifier: GO:0030117
Parent terms: is a membrane protein complex; part of cytoplasm; part of coated membrane
Child terms with annotated genes: clathrin coat (54); AP-type membrane coat adaptor complex (47); vesicle coat (63)
Aspect: cellular component
Evidence codes: IDA direct assay; IEA electronic annotation; ISO sequence orthology; ISS sequence or structural similarity

Genes annotated directly (9):
- Ap2a1 (adaptor-related protein complex 2, alpha 1 subunit): part of, IDA PMID:11879655; IEA
- Ap2a2 (adaptor-related protein complex 2, alpha 2 subunit): part of, IDA PMID:11879655; IEA
- Arl6 (ADP-ribosylation factor-like 6): part of, ISS
- Chmp1b (charged multivesicular body protein 1B): part of, IEA; ISO
- Chmp2a (charged multivesicular body protein 2A): part of, IEA; ISO
- Chmp4b (charged multivesicular body protein 4B): part of, ISO
- Cltc (clathrin heavy chain): part of, IDA PMID:11879655; IEA
- Dnm1 (dynamin 1): part of, IDA PMID:11879655
- Synj1 (synaptojanin 1): part of, IDA PMID:11879655

Genes annotated directly: part of, IEA (21):
Ap3d1, Ap4e1, Copb2, Ap1s2, Copg1, Copa, Ap3b1, Ap2b1, Ap1g1, Ap1g2, Ap3b2, Ap2s1, Ap3s2, Ap1s3, Ap4b1, Ap1b1, Copz1, Copb1, Copg2, Ap3s1, Ap1s1

Further genes annotated to more specific terms (72):
- Aak1 (AP2 associated kinase 1)
- Aftph (aftiphilin)
- Ap1m1 (adaptor-related protein complex AP-1, mu subunit 1)
- Ap1m2 (adaptor protein complex AP-1, mu 2 subunit)
- Ap2m1 (adaptor-related protein complex 2, mu 1 subunit)
- Ap3m1 (adaptor-related protein complex 3, mu 1 subunit)
- Ap3m2 (adaptor-related protein complex 3, mu 2 subunit)
- Ap4m1 (adaptor-related protein complex AP-4, mu 1)
- Ap4s1 (adaptor-related protein complex AP-4, sigma 1)
- Ap5b1 (adaptor-related protein complex 5, beta 1 subunit)
- Ap5m1 (adaptor-related protein complex 5, mu 1 subunit)
- Ap5s1 (adaptor-related protein 5 complex, sigma 1 subunit)
- Ap5z1 (adaptor-related protein complex 5, zeta 1 subunit)
- Arcn1 (archain 1)
- Baiap2l2 (BAI1-associated protein 2-like 2)
- Btbd8 (BTB domain containing 8)
- Cideb (cell death-inducing DNA fragmentation factor, alpha subunit-like effector B)
- Clba1 (clathrin binding box of aftiphilin containing 1)
- Clint1 (clathrin interactor 1)
- Clta (clathrin light chain A)
- Cltb (clathrin light chain B)
- Cope (coatomer protein complex, subunit epsilon)
- Copz2 (coatomer protein complex, subunit zeta 2)
- Dab2 (disabled 2, mitogen-responsive phosphoprotein)
- Dipk2a (divergent protein kinase domain 2A)
- Enthd1 (ENTH domain containing 1)
- Epn1 (epsin 1)
- Epn2 (epsin 2)
- Epn3 (epsin 3)
- Eps15 (EGFR pathway substrate 15)
- Eps15l1 (EGFR pathway substrate 15-like 1)
- Igf2r (insulin-like growth factor 2 receptor)
- Kcnq5 (potassium voltage-gated channel, subfamily Q, member 5)
- Klhl12 (kelch-like 12)
- Lrrn3 (leucine rich repeat protein 3, neuronal)
- Necap1 (NECAP endocytosis associated 1)
- Necap2 (NECAP endocytosis associated 2)
- Oca2 (oculocutaneous albinism II)
- Pank1 (pantothenate kinase 1)
- Pdcd6 (programmed cell death 6)
- Pef1 (penta-EF hand domain containing 1)
- Picalm (phosphatidylinositol binding clathrin assembly protein)
- Sar1a (secretion associated Ras related GTPase 1A)
- Sar1b (secretion associated Ras related GTPase 1B)
- Sclt1 (sodium channel and clathrin linker 1)
- Scn10a (sodium channel, voltage-gated, type X, alpha)
- Scyl1 (SCY1-like 1 (S. cerevisiae))
- Sec13 (SEC13 homolog, nuclear pore and COPII coat complex component)
- Sec23a (SEC23 homolog A, COPII coat complex component)
- Sec23b (SEC23 homolog B, COPII coat complex component)
- Sec24a (SEC24 homolog A, COPII coat complex component)
- Sec24b (SEC24 homolog B, COPII coat complex component)
- Sec24c (SEC24 homolog C, COPII coat complex component)
- Sec24d (SEC24 homolog D, COPII coat complex component)
- Sec31a (SEC31 homolog A, COPII coat complex component)
- Sec31b (SEC31 homolog B, COPII coat complex component)
- Sgip1 (SH3-domain GRB2-like (endophilin) interacting protein 1)
- Slc18a3 (solute carrier family 18 (vesicular monoamine), member 3)
- Snap91 (synaptosomal-associated protein 91)
- Ston1 (stonin 1)
- Ston2 (stonin 2)
- Synrg (synergin, gamma)
- Tbc1d5 (TBC1 domain family, member 5)
- Tepsin (TEPSIN, adaptor related protein complex 4 accessory protein)
- Tmed3 (transmembrane p24 trafficking protein 3)
- Trf (transferrin)
- Vps11 (VPS11, CORVET/HOPS core subunit)
- Vps16 (VSP16 CORVET/HOPS core subunit)
- Vps18 (VPS18 CORVET/HOPS core subunit)
- Vps33a (VPS33A CORVET/HOPS core subunit)
- Vps39 (VPS39 HOPS complex subunit)
- Vps41 (VPS41 HOPS complex subunit)
